# TESK2 (testis associated actin remodelling kinase 2)

Organism: Homo sapiens
Source: KEA3, mentha library
Content: binding partners from mentha

Interacting proteins (70):
AFDN, AGAP1, ANKRD34A, CAMSAP2, CBY1, CDC25B, CDC25C, CDC37, CDK16, CGN, DCLK1, DENND1A, DENND4A, DENND4C, DEPDC1B, EDC3, EID1, EIF4E2, FAM110A, FAM110B, FAM53C, FKBP5, GAB2, GIGYF1, GIGYF2,
HDAC4, HDAC7, HSP90AA1, HSP90AB1, INPP5E, KCTD3, KIF13B, KIF1C, KSR1, LARP1, LIMA1, LPIN3, LRFN1, MAGI1, MAP3K21, MAPKAP1, MAST3, MELK, NADK, NAV1, NF1, PHLDB2, PLEKHA5, PLEKHA7, PPM1H,
PTPN14, RAB3IP, RASAL2, RPTOR, RTKN, SH3BP4, SH3PXD2A, SH3RF3, SIPA1L1, SRGAP2, SRSF12, STARD13, SYDE1, TBC1D25, TIAM1, USP21, YWHAB, ZBTB1, ZBTB21, ZNF638
